Organism: Gallus gallus
Source: Gene Ontology annotations
Aspect: molecular function
Evidence codes: IBA biological aspect of ancestor; IEA electronic annotation

Genes annotated directly (3):
- EHHADH (enoyl-CoA hydratase and 3-hydroxyacyl CoA dehydrogenase): enables, IEA
- HTD2: enables, IEA
- HSD17B4 (hydroxysteroid 17-beta dehydrogenase 4): enables, IEA

Genes annotated directly: enables, IBA (4):
HACD3 HACD2 HACD1 HACD4

GO term: 3-hydroxyacyl-CoA dehydratase activity
Catalysis of the reaction: a 3-hydroxy-fatty acyl-CoA = a (2E)-enoyl-CoA + H2O.
Identifier: GO:0018812
Parent terms: is a enoyl-CoA hydratase activity
Child terms with annotated genes: (2E)-enoyl-CoA hydratase activity (4)
